Organism: Homo sapiens
Source: Rat Genome Database disease ontology annotations (part 1 of 2)
Evidence codes: EXP inferred from experiment; IAGP association of genotype and phenotype; ISO sequence orthology

Genes annotated directly (851):
- AARS1: IAGP from ClinVar PMID:25741868
- ABAT (4-aminobutyrate aminotransferase): EXP from CTD PMID:10407778
- ABCA12: IAGP from ClinVar PMID:25741868
- ABCA4: IAGP from ClinVar PMID:10413692; IAGP from ClinVar PMID:10958761; IAGP from ClinVar PMID:11017087
- ABCB4: IAGP from ClinVar PMID:17726488
- ABCC6: IAGP from ClinVar PMID:11536079
- ABL1: IAGP from ClinVar PMID:25741868
- ACADM: IAGP from ClinVar PMID:11346377; IAGP from ClinVar PMID:20434380
- ACADS: IAGP from ClinVar PMID:19800078; IAGP from ClinVar PMID:25741868
- ACADSB: IAGP from ClinVar PMID:28492532
- ACADVL: IAGP from ClinVar PMID:14517516
- ACO2: IAGP from ClinVar PMID:25741868; IAGP from ClinVar PMID:28492532
- ACOX1: IAGP from ClinVar PMID:25741868
- ACP5: IAGP from ClinVar PMID:21217752
- ACSL4: IAGP from ClinVar; IAGP from ClinVar PMID:11889465
- ACTA1: IAGP from ClinVar PMID:10508519; IAGP from ClinVar PMID:12921789; IAGP from ClinVar PMID:25741868
- ACTB: IAGP from ClinVar; IAGP from ClinVar PMID:25741868
- ACTG1: IAGP from ClinVar; IAGP from ClinVar PMID:25741868
- ACVR1: IAGP from ClinVar PMID:19085907
- ADAMTS2: IAGP from ClinVar PMID:25741868
- ADCY5: IAGP from ClinVar PMID:11310626
- ADGRG1: IAGP from ClinVar PMID:15044805; IAGP from ClinVar PMID:18414213; IAGP from ClinVar PMID:28492532
- ADNP: IAGP from ClinVar; IAGP from ClinVar PMID:24531329; IAGP from ClinVar PMID:25741868
- ADSL: IAGP from ClinVar PMID:12368987
- AFF3: IAGP from ClinVar PMID:25741868
- AFG2A: IAGP from ClinVar PMID:25741868
- AFG3L2: IAGP from ClinVar; IAGP from ClinVar PMID:25741868
- AGK: IAGP from ClinVar; IAGP from ClinVar PMID:22415731
- AGO2: IAGP from ClinVar; IAGP from ClinVar PMID:25741868
- AGTPBP1: IAGP from ClinVar PMID:25741868
- AHCY (adenosylhomocysteinase): IAGP from ClinVar; IAGP from ClinVar PMID:19177456; IAGP from ClinVar PMID:25741868
- AHDC1: IAGP from ClinVar; IAGP from ClinVar PMID:24791903; IAGP from ClinVar PMID:25741868
- AHI1: IAGP from ClinVar PMID:25741868
- AIMP1: IAGP from ClinVar PMID:25741868
- ALDH5A1: IAGP from ClinVar PMID:17576681; IAGP from ClinVar PMID:32223457
- ALG1: IAGP from ClinVar PMID:17576681; IAGP from ClinVar PMID:25741868
- ALG13: IAGP from ClinVar PMID:33734437
- ALG14: IAGP from ClinVar PMID:25741868
- ALG2: IAGP from ClinVar PMID:25741868
- ALG3: IAGP from ClinVar PMID:25741868
- ALG6: IAGP from ClinVar PMID:25741868
- ALG8: IAGP from ClinVar PMID:23806237; IAGP from ClinVar PMID:25741868
- ALPL: IAGP from ClinVar PMID:25741868
- ALS2: IAGP from ClinVar PMID:11586298
- ALX4: IAGP from ClinVar PMID:19692347
- AMBN: IAGP from ClinVar PMID:25741868
- AMER1: IAGP from ClinVar PMID:19079258
- AMOTL1: IAGP from ClinVar PMID:25741868
- ANK2: IAGP from ClinVar PMID:25741868
- ANKLE2 (ankyrin repeat and LEM domain containing 2): IAGP from ClinVar PMID:25259927; IAGP from ClinVar PMID:25741868
- ANKRD11: IAGP from ClinVar PMID:17576681; IAGP from ClinVar PMID:21782149; IAGP from ClinVar PMID:25741868
- ANKRD17 (ankyrin repeat domain 17): IAGP from ClinVar PMID:25741868
- ANLN: IAGP from ClinVar PMID:25741868
- ANO3: IAGP from ClinVar PMID:25741868
- AP4B1: IAGP from ClinVar PMID:22290197
- AP4M1: IAGP from ClinVar PMID:24700674
- AP4S1: IAGP from ClinVar PMID:28492532
- ARF1: IAGP from ClinVar PMID:25741868
- ARF3: IAGP from ClinVar PMID:25741868
- ARFGEF1: IAGP from ClinVar PMID:25741868
- ARFGEF2: IAGP from ClinVar; IAGP from ClinVar PMID:25741868
- ARHGAP31: IAGP from ClinVar PMID:25741868
- ARHGEF15: IAGP from ClinVar PMID:28492532
- ARHGEF9: IAGP from ClinVar PMID:28492532
- ARID1A: IAGP from ClinVar; IAGP from ClinVar PMID:25741868
- ARID1B: IAGP from ClinVar; IAGP from ClinVar PMID:10361086; IAGP from ClinVar PMID:15057123; 8 more
- ARL6IP1: IAGP from ClinVar PMID:25741868
- ARMC9: IAGP from ClinVar PMID:17576681
- ARSA: IAGP from ClinVar PMID:15026521
- ARSL: IAGP from ClinVar PMID:17576681
- ARV1: IAGP from ClinVar PMID:25741868
- ARX: IAGP from ClinVar; IAGP from ClinVar PMID:25741868
- ASAH1: IAGP from ClinVar PMID:24355074; IAGP from ClinVar PMID:25326635; IAGP from ClinVar PMID:25741868
- ASH1L: IAGP from ClinVar; IAGP from ClinVar PMID:23033978; IAGP from ClinVar PMID:25741868
- ASXL1: IAGP from ClinVar PMID:16412590
- ASXL2: IAGP from ClinVar PMID:27693232
- ASXL3: IAGP from ClinVar; IAGP from ClinVar PMID:25741868
- ATAD3A: IAGP from ClinVar PMID:33023636
- ATM: IAGP from ClinVar PMID:23807571
- ATN1: IAGP from ClinVar PMID:25741868; IAGP from ClinVar PMID:30827498
- ATP1A2: IAGP from ClinVar PMID:28492532
- ATP1A3: IAGP from ClinVar; IAGP from ClinVar PMID:14499619; IAGP from ClinVar PMID:15260953; 6 more
- ATP2A1: IAGP from ClinVar PMID:25741868; IAGP from ClinVar PMID:28492532
- ATP2B3: IAGP from ClinVar PMID:25741868
- ATP5PO (ATP synthase peripheral stalk subunit OSCP): IAGP from ClinVar PMID:25741868
- ATP7A: IAGP from ClinVar PMID:25741868
- ATP7B: IAGP from ClinVar PMID:10453196; IAGP from ClinVar PMID:14962673; IAGP from ClinVar PMID:18373411; 1 more
- ATP8A2: IAGP from ClinVar PMID:25741868; IAGP from ClinVar PMID:28492532
- ATRX: IAGP from ClinVar; IAGP from ClinVar PMID:10632111; IAGP from ClinVar PMID:10995512; 1 more
- AUTS2: IAGP from ClinVar PMID:25205402; IAGP from ClinVar PMID:25741868
- B4GALT7: IAGP from ClinVar PMID:15211654; IAGP from ClinVar PMID:28492532
- BAP1: IAGP from ClinVar PMID:25741868
- BCL11A: IAGP from ClinVar; IAGP from ClinVar PMID:25741868
- BEST1: IAGP from ClinVar PMID:10737974
- BICD2 (BICD cargo adaptor 2): IAGP from ClinVar PMID:25741868
- BLM: IAGP from ClinVar PMID:25741868
- BMP2: IAGP from ClinVar PMID:25741868
- BMPR1B: IAGP from ClinVar PMID:25741868
- BPTF: IAGP from ClinVar PMID:25741868; IAGP from ClinVar PMID:28942966
- BRAF: IAGP from ClinVar PMID:16372351; IAGP from ClinVar PMID:16439621; IAGP from ClinVar PMID:16474404; 5 more
- BRAT1: IAGP from ClinVar PMID:22279524
- BRCA2: IAGP from ClinVar PMID:10978364; IAGP from ClinVar PMID:12655567
- BRSK2: IAGP from ClinVar PMID:25741868
- BTD: IAGP from ClinVar PMID:10206677; IAGP from ClinVar PMID:25741868
- C12orf57: IAGP from ClinVar PMID:21937992
- C6: IAGP from ClinVar PMID:16199547
- C7: IAGP from ClinVar PMID:16771861
- CACNA1A: IAGP from ClinVar PMID:10987655; IAGP from ClinVar PMID:11439943; IAGP from ClinVar PMID:16325861; 5 more
- CACNA1B: IAGP from ClinVar PMID:25741868
- CACNA1C: IAGP from ClinVar PMID:25741868
- CACNA1E (calcium voltage-gated channel subunit alpha1 E): IAGP from ClinVar PMID:17660294; IAGP from ClinVar PMID:25741868; IAGP from ClinVar PMID:30343943
- CACNA1H: IAGP from ClinVar PMID:25741868
- CACNA1S (calcium voltage-gated channel subunit alpha1 S): IAGP from ClinVar PMID:25741868
- CACNA2D1: IAGP from ClinVar PMID:25741868
- CALM1: IAGP from ClinVar PMID:25741868
- CAMK2A: IAGP from ClinVar; IAGP from ClinVar PMID:25741868; IAGP from ClinVar PMID:29100089
- CAMK2B: IAGP from ClinVar; IAGP from ClinVar PMID:25741868; IAGP from ClinVar PMID:28492532; 1 more
- CAMSAP1: IAGP from ClinVar PMID:25741868
- CASK: IAGP from ClinVar; IAGP from ClinVar PMID:18414213; IAGP from ClinVar PMID:25741868
- CBL: IAGP from ClinVar PMID:20619386; IAGP from ClinVar PMID:24463883; IAGP from ClinVar PMID:25741868
- CBS: IAGP from ClinVar PMID:10338090; IAGP from ClinVar PMID:25741868
- CC2D1A: IAGP from ClinVar PMID:25741868
- CC2D2A: IAGP from ClinVar PMID:16199547
- CCDC174 (coiled-coil domain containing 174): IAGP from ClinVar PMID:25741868
- CCDC88C: IAGP from ClinVar PMID:18414213; IAGP from ClinVar PMID:25062847
- CCND2: IAGP from ClinVar; IAGP from ClinVar PMID:24705253
- CDH23: IAGP from ClinVar PMID:18429043
- CDK13: IAGP from ClinVar PMID:25741868
- CDKL5: IAGP from ClinVar PMID:21318334; IAGP from ClinVar PMID:25741868
- CENPF: IAGP from ClinVar PMID:25741868
- CEP120: IAGP from ClinVar PMID:25251415; IAGP from ClinVar PMID:25741868
- CEP290: IAGP from ClinVar PMID:16682970; IAGP from ClinVar PMID:25741868
- CEP41: IAGP from ClinVar PMID:22246503
- CHAMP1: IAGP from ClinVar; IAGP from ClinVar PMID:23020937; IAGP from ClinVar PMID:25741868
- CHD1: IAGP from ClinVar PMID:25741868
- CHD3: IAGP from ClinVar; IAGP from ClinVar PMID:25741868
- CHD5: IAGP from ClinVar PMID:25741868
- CHD7: IAGP from ClinVar; IAGP from ClinVar PMID:16400610; IAGP from ClinVar PMID:17684005; 1 more
- CHD8: IAGP from ClinVar; IAGP from ClinVar PMID:25741868
- CHIT1: IAGP from ClinVar PMID:17464953; IAGP from ClinVar PMID:25741868
- CHRNB1: IAGP from ClinVar PMID:17576681
- CHRNB2: IAGP from ClinVar PMID:26467025
- CHST14: EXP from CTD PMID:20842734
- CIC: IAGP from ClinVar; IAGP from ClinVar PMID:25741868; IAGP from ClinVar PMID:35165976
- CIT: IAGP from ClinVar PMID:25741868
- CITED2: IAGP from ClinVar PMID:25741868
- CLCN3: IAGP from ClinVar PMID:24033266; IAGP from ClinVar PMID:25741868
- CLCN4: IAGP from ClinVar; IAGP from ClinVar PMID:23647072; IAGP from ClinVar PMID:25741868; 1 more
- CLCN5 (Cl-/H+ antiporter 5): IAGP from ClinVar PMID:25741868
- CLCN6: IAGP from ClinVar PMID:25741868
- CLDN5: IAGP from ClinVar PMID:25741868
- CLN3: IAGP from ClinVar PMID:28492532
- CLN8: IAGP from ClinVar PMID:21990111
- CLTC: IAGP from ClinVar PMID:19344873; IAGP from ClinVar PMID:25741868
- CNKSR2: IAGP from ClinVar; IAGP from ClinVar PMID:25741868
- CNTNAP1 (contactin associated protein 1): IAGP from ClinVar PMID:25741868
- CNTNAP2: IAGP from ClinVar PMID:28492532
- COG1: IAGP from ClinVar PMID:25741868
- COG4: IAGP from ClinVar; IAGP from ClinVar PMID:19494034; IAGP from ClinVar PMID:25741868
- COL11A1: IAGP from ClinVar PMID:25741868
- COL11A2: IAGP from ClinVar PMID:24033266
- COL12A1: IAGP from ClinVar PMID:16199547; IAGP from ClinVar PMID:25741868; IAGP from ClinVar PMID:28492532
- COL1A1: IAGP from ClinVar; IAGP from ClinVar PMID:25741868
- COL1A2: IAGP from ClinVar PMID:11288717; IAGP from ClinVar PMID:16705691; IAGP from ClinVar PMID:16786509; 1 more
- COL4A1: IAGP from ClinVar; IAGP from ClinVar PMID:17078022; IAGP from ClinVar PMID:26467025; 2 more
- COL5A1: IAGP from ClinVar PMID:19344236; IAGP from ClinVar PMID:25741868
- COL6A1: IAGP from ClinVar PMID:20302629
- COL6A2: IAGP from ClinVar; IAGP from ClinVar PMID:17886299; IAGP from ClinVar PMID:25741868
- COL6A3: IAGP from ClinVar PMID:16199547; IAGP from ClinVar PMID:20301676; IAGP PMID:23626599; 1 more
- COLQ: IAGP from ClinVar PMID:25741868
- COMMD8: IAGP from ClinVar PMID:25741868
- COMP: IAGP from ClinVar PMID:25741868
- COQ4: IAGP from ClinVar PMID:25658047
- COQ8A: IAGP from ClinVar PMID:18414213; IAGP from ClinVar PMID:25741868
- CPLANE1: IAGP from ClinVar PMID:16199547; IAGP from ClinVar PMID:25741868
- CPT2: IAGP from ClinVar PMID:10090476
- CR2: IAGP from ClinVar PMID:22035880
- CRADD: IAGP from ClinVar PMID:25741868
- CRAT: IAGP from ClinVar PMID:28492532
- CREBBP: IAGP from ClinVar; IAGP from ClinVar PMID:18414213; IAGP from ClinVar PMID:20684013; 2 more
- CRELD1: IAGP from ClinVar PMID:25741868
- CSGALNACT1: IAGP from ClinVar PMID:28492532
- CSNK2A1: IAGP from ClinVar; IAGP from ClinVar PMID:11574463; IAGP from ClinVar PMID:25741868; 1 more
- CSNK2B: IAGP from ClinVar; IAGP from ClinVar PMID:25741868
- CTCF: IAGP from ClinVar; IAGP from ClinVar PMID:25741868
- CTDP1: IAGP from ClinVar PMID:14517542; IAGP from ClinVar PMID:25741868
- CTNNA1: IAGP from ClinVar PMID:25741868
- CTNNB1: IAGP from ClinVar; IAGP from ClinVar PMID:23033978; IAGP from ClinVar PMID:25741868
- CTU2: IAGP from ClinVar PMID:25741868
- CUBN: IAGP from ClinVar PMID:28492532
- CUX1: IAGP from ClinVar; IAGP from ClinVar PMID:25741868
- CYP11B1: IAGP from ClinVar PMID:23940125
- DARS2: IAGP from ClinVar PMID:17384640; IAGP from ClinVar PMID:25741868
- DCHS1: IAGP from ClinVar PMID:25741868
- DCX: IAGP from ClinVar PMID:10369164; IAGP from ClinVar PMID:11071144
- DDC: IAGP from ClinVar PMID:25001633
- DDX3X: IAGP from ClinVar; IAGP from ClinVar PMID:12535527; IAGP from ClinVar PMID:22722829; 2 more
- DEAF1: IAGP from ClinVar; IAGP from ClinVar PMID:24668509; IAGP from ClinVar PMID:25741868; 2 more
- DENND5B: IAGP from ClinVar PMID:25741868
- DEPDC5 (DEP domain containing 5, GATOR1 subcomplex subunit): IAGP from ClinVar PMID:23542697; IAGP from ClinVar PMID:28492532
- DES: IAGP from ClinVar PMID:17325244; IAGP from ClinVar PMID:25741868
- DGKZ: IAGP from ClinVar PMID:28492532
- DHCR7: IAGP from ClinVar PMID:10814720; ISO PMID:11230174
- DHTKD1: IAGP from ClinVar PMID:25741868
- DHX30: IAGP from ClinVar PMID:25741868
- DHX36: IAGP from ClinVar PMID:25741868
- DIAPH1: IAGP from ClinVar PMID:25741868; IAGP from ClinVar PMID:28492532
- DLG3: IAGP from ClinVar; IAGP from ClinVar PMID:25741868
- DLG4: IAGP from ClinVar PMID:25741868
- DMD: IAGP from ClinVar; IAGP from ClinVar PMID:10909857; IAGP from ClinVar PMID:16770791; 2 more
- DMXL2: IAGP from ClinVar PMID:25248098
- DNAH14: IAGP from ClinVar PMID:25741868
- DNAJB6: IAGP from ClinVar PMID:25741868
- DNHD1: IAGP from ClinVar PMID:25741868
- DNM1L: IAGP from ClinVar PMID:25741868
- DNMT3A: IAGP from ClinVar; IAGP from ClinVar PMID:25741868; IAGP from ClinVar PMID:28492532; 1 more
- DOCK3: IAGP from ClinVar; IAGP from ClinVar PMID:28195318
- DOCK7: IAGP from ClinVar PMID:25741868
- DOCK8: IAGP from ClinVar PMID:25741868
- DOK7: IAGP from ClinVar; IAGP from ClinVar PMID:16794080; IAGP from ClinVar PMID:16917026; 1 more
- DOT1L: IAGP from ClinVar PMID:37827158
- DPAGT1: IAGP from ClinVar PMID:22742743
- DPM2: IAGP from ClinVar PMID:25741868
- DRP2: IAGP from ClinVar PMID:25741868
- DSP: IAGP from ClinVar PMID:25741868
- DVL1: IAGP from ClinVar PMID:25741868
- DYM: IAGP from ClinVar PMID:12491225
- DYNC1H1: IAGP from ClinVar; IAGP from ClinVar PMID:22368300; IAGP from ClinVar PMID:23603762; 1 more
- DYNC2H1: IAGP from ClinVar PMID:25741868
- DYRK1A: IAGP from ClinVar; IAGP from ClinVar PMID:17576681; IAGP from ClinVar PMID:25741868; 1 more
- DYSF: IAGP from ClinVar PMID:19084402
- EBF3: IAGP from ClinVar; IAGP from ClinVar PMID:20876732; IAGP from ClinVar PMID:25741868; 1 more
- ECEL1: IAGP from ClinVar PMID:24782201; IAGP from ClinVar PMID:28492532
- ECHDC1 (ethylmalonyl-CoA decarboxylase 1): IAGP from ClinVar PMID:25741868
- ECHS1: IAGP from ClinVar PMID:25741868
- EED: IAGP from ClinVar PMID:25741868
- EEF1A2 (eukaryotic translation elongation factor 1 alpha 2): IAGP from ClinVar; IAGP from ClinVar PMID:24697219; IAGP from ClinVar PMID:25741868
- EFEMP1: IAGP from ClinVar PMID:25741868
- EFL1: IAGP from ClinVar PMID:25741868
- EHMT1: IAGP from ClinVar; IAGP from ClinVar PMID:25741868
- EIF2AK2: IAGP from ClinVar PMID:25741868
- EIF2B5: IAGP from ClinVar PMID:25741868
- ELN: IAGP from ClinVar PMID:10190538; IAGP from ClinVar PMID:25741868
- EMC1: IAGP from ClinVar PMID:25741868; IAGP from ClinVar PMID:28492532
- EP300 (EP300 lysine acetyltransferase): IAGP from ClinVar; IAGP from ClinVar PMID:25741868
- EPG5: IAGP from ClinVar PMID:25741868
- ERCC4: IAGP from ClinVar PMID:17183314; IAGP from ClinVar PMID:25741868
- ERCC6: IAGP from ClinVar PMID:10767341
- ERF: IAGP from ClinVar PMID:23354439
- ESPN: IAGP from ClinVar PMID:25741868
- ETFDH: IAGP from ClinVar PMID:19758981
- EZH1 (enhancer of zeste 1 polycomb repressive complex 2 subunit): IAGP from ClinVar PMID:25741868
- F7: IAGP from ClinVar PMID:25741868
- FAM177A1: IAGP from ClinVar PMID:25741868
- FASN: IAGP from ClinVar PMID:25741868
- FAT1: IAGP from ClinVar PMID:28492532
- FAT4 (FAT atypical cadherin 4): IAGP from ClinVar PMID:25741868
- FBN1: IAGP from ClinVar PMID:12938084; IAGP from ClinVar PMID:24033266; IAGP from ClinVar PMID:25741868
- FBN2 (fibrillin 2): IAGP from ClinVar; IAGP from ClinVar PMID:24033266; IAGP from ClinVar PMID:28492532
- FBXL4: IAGP from ClinVar PMID:25741868
- FBXW11: IAGP from ClinVar; IAGP from ClinVar PMID:25741868
- FCSK: IAGP from ClinVar PMID:25741868
- FDXR: IAGP from ClinVar PMID:25741868
- FEZF2: IAGP from ClinVar PMID:25741868
- FGFR3 (fibroblast growth factor receptor 3): IAGP from ClinVar PMID:10053006; IAGP from ClinVar PMID:10094188
- FH: IAGP from ClinVar PMID:15663510
- FKRP: IAGP from ClinVar PMID:25741868
- FKTN: IAGP from ClinVar PMID:10545611
- FLNA: IAGP from ClinVar PMID:25741868
- FLVCR1: IAGP from ClinVar PMID:21070897; IAGP from ClinVar PMID:28492532
- FOXG1: IAGP from ClinVar PMID:1356269; IAGP from ClinVar PMID:19564653; IAGP from ClinVar PMID:19578037; 1 more
- FOXP1: IAGP from ClinVar PMID:16199547; IAGP from ClinVar PMID:25741868; IAGP from ClinVar PMID:28492532; 1 more
- FOXRED1: IAGP from ClinVar PMID:16199547; IAGP from ClinVar PMID:22200994; IAGP from ClinVar PMID:25741868
- FRMD5: IAGP from ClinVar PMID:25741868
- FRMPD4: IAGP from ClinVar PMID:25741868
- FRRS1L: IAGP from ClinVar PMID:23056405; IAGP from ClinVar PMID:25741868
- FRYL (FRY like transcription coactivator): IAGP from ClinVar PMID:25741868
- GAA: IAGP from ClinVar PMID:11071489; IAGP from ClinVar PMID:12923862
- GABBR2: IAGP from ClinVar PMID:25741868
- GABRA1: IAGP from ClinVar PMID:28492532
- GABRA3: IAGP from ClinVar PMID:27572814
- GABRB2: IAGP from ClinVar PMID:25741868
- GABRG2: IAGP from ClinVar; IAGP from ClinVar PMID:25741868
- GALC: IAGP from ClinVar PMID:23462331
- GALNS: IAGP from ClinVar PMID:15235041
- GAMT: IAGP from ClinVar PMID:15108290
- GATAD2B: IAGP from ClinVar; IAGP from ClinVar PMID:25741868
- GBA1: IAGP from ClinVar PMID:10079102
- GBE1: IAGP from ClinVar PMID:25741868
- GCDH: IAGP from ClinVar PMID:10649503; IAGP from ClinVar PMID:16377226; IAGP from ClinVar PMID:25741868
- GDI1: IAGP from ClinVar; IAGP from ClinVar PMID:25741868
- GFAP: IAGP from ClinVar PMID:11138011
- GFER: IAGP from ClinVar PMID:25741868
- GFM2: IAGP from ClinVar; IAGP from ClinVar PMID:28492532
- GGCX: IAGP from ClinVar PMID:18800149
- GHR: IAGP from ClinVar PMID:25741868
- GHRHR: IAGP from ClinVar PMID:12444890
- GJB2 (gap junction protein beta 2): IAGP from ClinVar PMID:10204859; IAGP from ClinVar PMID:10218527; IAGP from ClinVar PMID:18758381
- GJC2: IAGP from ClinVar PMID:25741868
- GLB1: IAGP from ClinVar PMID:16941474
- GLDC: IAGP from ClinVar; IAGP from ClinVar PMID:16450403
- GLI2: IAGP from ClinVar PMID:28492532
- GLMN: IAGP from ClinVar PMID:25741868
- GLRB: IAGP from ClinVar PMID:25741868
- GLS: IAGP from ClinVar PMID:25741868
- GMPPB: IAGP from ClinVar PMID:23768512; IAGP from ClinVar PMID:28492532
- GNAO1: IAGP from ClinVar; IAGP from ClinVar PMID:16199547; IAGP from ClinVar PMID:17576681; 2 more
- GNAS: IAGP from ClinVar PMID:25741868
- GNB1: IAGP from ClinVar PMID:19344873; IAGP from ClinVar PMID:25485910; IAGP from ClinVar PMID:25741868; 1 more
- GNB2 (G protein subunit beta 2): IAGP from ClinVar PMID:25741868
- GNB5: IAGP from ClinVar PMID:25741868; IAGP from ClinVar PMID:29368331
- GPHN (gephyrin): IAGP from ClinVar PMID:28492532
- GPSM2 (G protein signaling modulator 2): IAGP from ClinVar PMID:22578326
- GRIA3: IAGP from ClinVar PMID:20716669; IAGP from ClinVar PMID:25741868; IAGP from ClinVar PMID:29016847
- GRID2: IAGP from ClinVar PMID:25741868
- GRIN1: IAGP from ClinVar PMID:25741868; IAGP from ClinVar PMID:27164704
- GRIN2A: IAGP from ClinVar PMID:25741868
- GRIN2B: IAGP from ClinVar; IAGP from ClinVar PMID:25741868; IAGP from ClinVar PMID:27818011
- GRM1: IAGP from ClinVar PMID:28492532
- GRN: IAGP from ClinVar PMID:16862116
- GYS1: IAGP from ClinVar PMID:28492532
- H1-4: IAGP from ClinVar PMID:23945933; IAGP from ClinVar PMID:25741868
- H3-3A: IAGP from ClinVar; IAGP from ClinVar PMID:25741868
- H3-3B: IAGP from ClinVar PMID:28492532; IAGP from ClinVar PMID:33268356
- HACE1: IAGP from ClinVar PMID:26424145
- HBB: IAGP from ClinVar PMID:12818227
- HCFC1: IAGP from ClinVar; IAGP from ClinVar PMID:24011988; IAGP from ClinVar PMID:28492532
- HCN1 (hyperpolarization activated cyclic nucleotide gated potassium channel 1): IAGP from ClinVar PMID:28492532
- HCN2: IAGP from ClinVar PMID:25741868
- HDAC2: IAGP from ClinVar PMID:11302704
- HDAC8: IAGP from ClinVar; IAGP from ClinVar PMID:21320778; IAGP from ClinVar PMID:25741868
- HECW2: IAGP from ClinVar; IAGP from ClinVar PMID:25741868
- HERC1: IAGP from ClinVar PMID:26801221
- HERC2: IAGP from ClinVar PMID:25741868
- HEXA: IAGP from ClinVar; IAGP from ClinVar PMID:10083731; IAGP from ClinVar PMID:14566483; 1 more
- HEXB: IAGP from ClinVar PMID:16199547; IAGP from ClinVar PMID:25741868; IAGP from ClinVar PMID:28492532
- HFE: IAGP from ClinVar PMID:10381492
- HIBCH: IAGP from ClinVar; IAGP from ClinVar PMID:17160907; IAGP from ClinVar PMID:25741868
- HIKESHI: IAGP from ClinVar PMID:25741868
- HIVEP2: IAGP from ClinVar; IAGP from ClinVar PMID:28492532
- HNF1B: IAGP from ClinVar PMID:19639018
- HNRNPC: IAGP from ClinVar PMID:25741868
- HNRNPDL: IAGP from ClinVar PMID:24647604
- HNRNPK: IAGP from ClinVar PMID:25741868
- HNRNPU: IAGP from ClinVar; IAGP from ClinVar PMID:25741868
- HPDL: IAGP from ClinVar PMID:25741868
- HPRT1: IAGP from ClinVar; IAGP from ClinVar PMID:25741868
- HSD17B10: IAGP from ClinVar PMID:28492532
- HSD17B4: IAGP from ClinVar PMID:24033266
- HUWE1: IAGP from ClinVar PMID:25741868
- IARS2: IAGP from ClinVar PMID:25741868
- IDUA: IAGP from ClinVar PMID:25741868
- IFIH1: IAGP from ClinVar PMID:24686847
- IFT172: IAGP from ClinVar PMID:24140113
- IFT38: IAGP from ClinVar PMID:28492532; IAGP from ClinVar PMID:28679688
- IFT74: IAGP from ClinVar PMID:25741868
- IGF1R (insulin like growth factor 1 receptor): IAGP from ClinVar PMID:28492532
- IGHMBP2: IAGP from ClinVar PMID:14681881; IAGP from ClinVar PMID:23566544; IAGP from ClinVar PMID:25741868; 1 more
- IL1RAPL1: IAGP from ClinVar PMID:12783849; IAGP from ClinVar PMID:25741868
- IMPDH2: IAGP from ClinVar PMID:25741868
- INPP5K: IAGP from ClinVar PMID:25741868
- IQSEC2: IAGP from ClinVar; IAGP from ClinVar PMID:25741868; IAGP from ClinVar PMID:28492532
- IRAK4: IAGP from ClinVar PMID:12637671
- IRF2BPL (interferon regulatory factor 2 binding protein like): IAGP from ClinVar PMID:25741868
- ITPR1: IAGP from ClinVar; IAGP from ClinVar PMID:10664581; IAGP from ClinVar PMID:12824425
- ITSN1: IAGP from ClinVar PMID:25741868
- JMJD1C: IAGP from ClinVar PMID:28492532
- KANSL1: EXP from CTD PMID:22544363; IAGP from ClinVar PMID:20301783; IAGP from ClinVar PMID:24056718; 2 more
- KAT6A: IAGP from ClinVar; IAGP from ClinVar PMID:25741868
- KAT6B: IAGP from ClinVar PMID:22265014; IAGP from ClinVar PMID:25741868
- KBTBD13: IAGP from ClinVar PMID:28492532
- KCNA1: IAGP from ClinVar; IAGP from ClinVar PMID:23349320; IAGP from ClinVar PMID:25741868
- KCNA2: IAGP from ClinVar PMID:2533790; IAGP from ClinVar PMID:28492532
- KCNB1 (potassium voltage-gated channel subfamily B member 1): IAGP from ClinVar PMID:1881453
- KCNB2 (potassium voltage-gated channel subfamily B member 2): IAGP from ClinVar PMID:25741868
- KCNC1: IAGP from ClinVar PMID:25741868
- KCND3: IAGP from ClinVar PMID:22457051
- KCNH1: IAGP from ClinVar PMID:23020937; IAGP from ClinVar PMID:25741868; IAGP from ClinVar PMID:28492532
- KCNJ10: IAGP from ClinVar PMID:19289823
- KCNMA1: IAGP from ClinVar PMID:25741868
- KCNQ1: IAGP from ClinVar PMID:25741868
- KCNQ2: IAGP from ClinVar PMID:22275249; IAGP from ClinVar PMID:23934111; IAGP from ClinVar PMID:25741868; 1 more
- KCNQ5: IAGP from ClinVar PMID:25741868
- KCNT1: IAGP from ClinVar PMID:25741868
- KCNV2: IAGP from ClinVar PMID:28492532
- KDM1A: IAGP from ClinVar; IAGP from ClinVar PMID:25741868
- KDM3B: IAGP from ClinVar PMID:25741868
- KDM5A (lysine demethylase 5A): IAGP from ClinVar PMID:25741868
- KDM5B: IAGP from ClinVar; IAGP from ClinVar PMID:25741868
- KDM5C: IAGP from ClinVar; IAGP from ClinVar PMID:25666439; IAGP from ClinVar PMID:25741868
- KIAA0586: IAGP from ClinVar PMID:25741868
- KIF11: IAGP from ClinVar; IAGP from ClinVar PMID:25741868
- KIF1A: IAGP from ClinVar PMID:25209998; IAGP from ClinVar PMID:25265257; IAGP from ClinVar PMID:25741868; 1 more
- KIF21A: IAGP from ClinVar PMID:25741868
- KIF21B: IAGP from ClinVar PMID:25741868
- KIF2A: IAGP from ClinVar PMID:25741868
- KIF4A: IAGP from ClinVar PMID:25741868
- KIF5B: IAGP from ClinVar PMID:25741868
- KIF7: IAGP from ClinVar PMID:25741868
- KLHL20: IAGP from ClinVar PMID:25741868
- KLHL40: IAGP from ClinVar PMID:23746549; IAGP from ClinVar PMID:25741868
- KLHL7: IAGP from ClinVar PMID:25741868; IAGP from ClinVar PMID:27392078
- KMT2A: IAGP from ClinVar; IAGP from ClinVar PMID:22795537; IAGP from ClinVar PMID:25741868
- KMT2B: IAGP from ClinVar PMID:25741868
- KMT2C: IAGP from ClinVar; IAGP from ClinVar PMID:25741868
- KMT2D: IAGP from ClinVar PMID:20711175; IAGP from ClinVar PMID:21280141
- KMT2E: IAGP from ClinVar; IAGP from ClinVar PMID:25741868
- KMT5B: IAGP from ClinVar PMID:25741868
- KNL1: IAGP from ClinVar PMID:18414213
- KRAS: IAGP from ClinVar; IAGP from ClinVar PMID:16474404; IAGP from ClinVar PMID:16474405; 2 more
- KYNU: IAGP from ClinVar PMID:25741868
- L1CAM (L1 cell adhesion molecule): IAGP from ClinVar PMID:25741868
- LAMA1: IAGP from ClinVar; IAGP from ClinVar PMID:16199547; IAGP from ClinVar PMID:25741868
- LAMA2: IAGP from ClinVar PMID:12601554; IAGP from ClinVar PMID:18700894; IAGP from ClinVar PMID:24957499; 3 more
- LDLR: IAGP from ClinVar PMID:10338098; IAGP from ClinVar PMID:10668928
- LETM1: EXP from CTD PMID:14706454; IAGP from ClinVar
- LIAS: IAGP from ClinVar PMID:25741868
- LIFR: IAGP from ClinVar PMID:30311386
- LIG3: IAGP from ClinVar PMID:25741868
- LINS1: IAGP from ClinVar; IAGP from ClinVar PMID:25741868; IAGP from ClinVar PMID:28492532
- LMBRD2: IAGP from ClinVar PMID:25741868
- LMNA: IAGP from ClinVar PMID:22491857; IAGP from ClinVar PMID:25741868
- LMX1B: IAGP from ClinVar PMID:25741868
- LONP1: IAGP from ClinVar PMID:25741868
- LRRC56: IAGP from ClinVar PMID:28492532
- LRSAM1: IAGP from ClinVar PMID:25741868
- LTBP2: IAGP from ClinVar PMID:28492532
- LTBP4: IAGP from ClinVar PMID:19836010; IAGP from ClinVar PMID:25741868
- LZTR1: IAGP from ClinVar PMID:24362817
- LZTS1: IAGP from ClinVar PMID:28492532
- MAGEL2: IAGP from ClinVar PMID:24076603; IAGP from ClinVar PMID:25473036; IAGP from ClinVar PMID:25741868; 1 more
- MAN1B1: IAGP from ClinVar PMID:24566669; IAGP from ClinVar PMID:28940310

Disease: Muscle Hypotonia
A diminution of the skeletal muscle tone marked by a diminished resistance to passive stretching.
Identifier: DOID:9005603
Synonyms: Decreased Muscle Tone; Flaccid Muscle Tone; Floppy Muscle; Floppy Muscles; Hypomyotonia; Hypotonia
Parent terms: is a Neuromuscular Manifestations
Child terms with annotated genes: glycogen storage disease IX (4); Allan-Herndon-Dudley syndrome (1); Birk-Barel syndrome (2); neurodevelopmental disorder with microcephaly, absent speech, and hypotonia (1); 3-M syndrome (3); hypotonia-cystinuria syndrome (4); Brunet-Wagner neurodevelopmental syndrome (1); neuronal ceroid lipofuscinosis 15 (1); ReNU syndrome (1); neurodevelopmental disorder with hypotonia, stereotypic hand movements, and impaired language (2); developmental delay, hypotonia, and impaired language (1); neurodevelopmental disorder with hypotonia, language delay, and skeletal defects with or without seizures (2); intellectual disability and myopathy syndrome (1); Ferguson-Bonni neurodevelopmental syndrome (1); neurodevelopmental disorder with seizures, hypotonia, and variable spasticity (1); neurodevelopmental disorder with hypotonia, poor growth, dysmorphic facies, and agammaglobulinemia (1); neurodevelopmental disorder with thin corpus callosum, hypotonia, and absent language (1); multiple congenital anomalies-hypotonia-seizures syndrome (4); congenital limbs-face contractures-hypotonia-developmental delay syndrome (2); osteosclerotic metaphyseal dysplasia (1); DeSanto-Shinawi syndrome (1); hypotonia, ataxia, and delayed development syndrome (1); autosomal recessive intellectual developmental disorder 73 (1); intellectual developmental disorder with hypotonia, impaired speech, and dysmorphic facies (1); neonatal lethal pontocerebellar hypoplasia, hypotonia, and respiratory insufficiency syndrome (1); Joubert syndrome 10 (3); Joubert syndrome 3 (1); Joubert syndrome 5 (1); fumarase deficiency (1); combined oxidative phosphorylation deficiency 3 (1); scalp-ear-nipple syndrome (1); Cohen syndrome (2); FG syndrome (3); De Hauwere syndrome (2); NEURODEVELOPMENTAL DISORDER WITH HYPOTONIA, SEIZURES, AND ABSENT LANGUAGE (3); SPASTIC TETRAPLEGIA AND AXIAL HYPOTONIA, PROGRESSIVE (1); USMANI-RIAZUDDIN SYNDROME, AUTOSOMAL DOMINANT (1); NEURODEVELOPMENTAL DISORDER WITH HYPOTONIA AND VARIABLE INTELLECTUAL AND BEHAVIORAL ABNORMALITIES (3); Neurodevelopmental Disorder with Hypotonia and Cerebellar Atrophy, with or without Seizures (1); NEURODEVELOPMENTAL DISORDER WITH HYPOTONIA AND DYSMORPHIC FACIES (1); Infantile Hypotonia with Psychomotor Retardation (4); NEURODEVELOPMENTAL DISORDER WITH HYPOTONIA, NEONATAL RESPIRATORY INSUFFICIENCY, AND THERMODYSREGULATION (1); INTELLECTUAL DEVELOPMENTAL DISORDER WITH HYPOTONIA AND BEHAVIORAL ABNORMALITIES (1); Developmental Delay with Hypotonia, Myopathy, and Brain Abnormalities (1); GROWTH RETARDATION, INTELLECTUAL DEVELOPMENTAL DISORDER, HYPOTONIA, AND HEPATOPATHY (1); NEURODEVELOPMENTAL DISORDER WITH HYPOTONIA, IMPAIRED SPEECH, AND BEHAVIORAL ABNORMALITIES (1); NEURODEVELOPMENTAL DISORDER WITH MICROCEPHALY, HYPOTONIA, AND ABSENT LANGUAGE (1); NEURODEVELOPMENTAL DISORDER WITH HYPOTONIA, FACIAL DYSMORPHISM, AND BRAIN ABNORMALITIES (1); Neurodevelopmental Disorder with Impaired Intellectual Development, Hypotonia, and Ataxia (1); SHORT STATURE, IMPAIRED INTELLECTUAL DEVELOPMENT, MICROCEPHALY, HYPOTONIA, AND OCULAR ANOMALIES (1); Al-Raqad Syndrome (1); Glycosylphosphatidylinositol Biosynthesis Defect 25 (1); Au-Kline Syndrome (4); Neurodevelopmental Disorder with Hypotonia, Dysmorphic Facies, and Skin Abnormalities (1); DEVELOPMENTAL DELAY, HYPOTONIA, MUSCULOSKELETAL DEFECTS, AND BEHAVIORAL ABNORMALITIES (1); NEURODEVELOPMENTAL DISORDER WITH HYPOTONIA AND GROSS MOTOR AND SPEECH DELAY (1); Snijders Blok-Fisher Syndrome (1); WHITE-KERNOHAN SYNDROME (1); Alazami-Yuan Syndrome (1); NEURODEVELOPMENTAL DISORDER WITH DYSMORPHIC FACIES, IMPAIRED SPEECH, AND HYPOTONIA (1)
